Organism: Homo sapiens
Source: Harmonizome dataset TISSUES Experimental Tissue Protein Expression Evidence Scores
Set type: tissue
Association: protein-tissue associations by integrating evidence from experimental studies
Measurement: association by data aggregation

Genes (1127):
EEF1A2, DES, PYGM, MYL1, ATP2A1, TTN, TNNI1, MYL11, ACTA1, CKM, RPL10, TNNC1, TNNC2, MYH7, CFD, PDK4, MB, ENO3, RPL18A, PPP1R27, GBX2, CASQ1, TNNT1, ACTN2, MYLK2,
DCXR, TLE5, TCAP, GAMT, H1-4, YBX3, HIGD2A, UBA52, TPI1, XIRP1, XIRP2, CNBP, MKNK2, PSMG1, DNASE1L1, SNORD1C, SOD2, SHISA4, LMOD2, ADSS1, RPS28, PFKM, C10orf71, RPL8, RPL4,
KLHL41, ECH1, HSPA1A, ACTC1, FHL1, FTH1, PSAP, OGDH, BIN1, G0S2, ATP5PD, ATP5F1B, ATP5F1D, FUS, HSPB1, FITM1, UBB, UBC, ANKRD2, FLNC, MYOZ2, MYOZ1, FXYD1, FEM1A, CTDNEP1,
SGCA, RPL37, NR4A1, MYL2, MYL3, GYS1, ATP2A2, S100A1, NEB, SERPINF1, TPM2, GAPDH, RPL3L, RPL32, ATF4, CA3, SIRT2, TOB1, RPL13A, RPLP0, CMYA5, NRAP, MYBPC2, MYBPC1, MDH2,
SYNPO2L, TNNT3, PDLIM3, CAPNS1, TNNI2, PGAM2, ANKRD23, COQ8A, IDH2, MRPL41, NPM1, RPL41, TXLNB, CSRP3, NFE2L1, RYR1, RAD23A, CRYAB, UQCRC1, NDRG2, NHP2, NUCLEOLIN, EEF2, IFITM2, COX7A1,
RPS11, RPS16, RPS18, COX6B1, TRIM63, CSDE1, CKB, HSP90AB1, RPL13, RPL18, HSPB6, TMEM38A, PCBP1, MYOT, TRIP10, COX8A, CST3, CYC1, HSPA8, MYPN, FOXC1, ASB2, RPS4X, RPS5, RPS2,
RPS9, RPSA, RPL29, GOT2, DUSP1, TPT1, MYH2, MYH1, MYH6, MYH4, ALDOA, TMOD4, ITGA7, ART3, NR1D1, CALM2, CALM1, RPL36AL, TAGLN, PDK2, ATP5F1C, SLC36A2, BTG2, FHOD1, PSMB6,
PSMB4, PSMB3, PSMB2, PPP3CB, RPL12, ENO1, OBSCN, MCL1, SORBS1, PCNT, DNPH1, HAGH, CDC37, LAMB2, MPHOSPH6, MGP, ADSL, XRCC6, KCNA5, OPTN, FTL, ACACB, BACC1, HES1, BCL6,
ELP5, KLHDC3, HLA-B, ZNRD2, GDI2, GDI1, COX5A, COX5B, TRMT112, MPC2, SLN, PHYH, SNRPD2, ADIPOR1, STOM, EEF1A1, CALR, PFN2, DCN, THRA, CKMT2, CALCOCO2, DDA1, BLOC1S1, SLC38A2,
YBX1, SCN1B, IDI2, HNRNPA0, HOXA7, CTSD, UBA1, PHF23, GLUL, NT5C1A, NACA, SYNGR2, USP19, UBAC1, FXR1, CHCHD2, CHCHD3, ZNF511, TSPYL1, TSPYL2, NUDC, UBL4A, SYNPO2, TXN2, YWHAG,
YWHAE, PLD3, PPIG, NAA50, RBM24, TSR3, UBALD2, DCTN3, MAP3K20, APOBEC2, HNRNPR, C1QBP, HNRNPL, GADD45A, ZYG11B, REX1BD, MAP4, PLEKHF1, YY1AP1, SUPT4H1, MAPKAPK3, MAPKAPK2, SGF29, TRAPPC1, RELA,
HDGF, COPS6, COPS5, FDFT1, IGF2, PATL1, GPS1, EGR1, MLIP, FBXO40, COL1A2, WBP2, WBP1, MORF4, PCM1, MRPL14, RNF123, RNF122, RTRAF, NSA2, BAP1, SHARPIN, ZCCHC17, PCBP4, CAPZA2,
RPL37A, PPP1R14B, ALKBH7, FOS, AKR1B1, SOD1, HCFC1R1, LYL1, SYNPO, ANP32B, NEDD8, LMOD3, RAB5B, COX6C, PNPO, LIMCH1, RABAC1, RPS26, RPS27, RPS24, RPS25, RPS23, RPS20, RPS21, RPS29,
PREB, TMBIM6, TMBIM1, TMSB4X, COX6A2, TRIM54, ATP6V1E1, KRTCAP2, PEBP4, SLC29A2, SLC29A1, DDI2, MRPS15, CD248, SSR2, PGK1, RPP25L, OXA1L, PCMT1, SLAIN2, HNRNPU, HNRNPK, HNRNPC, HNRNPD, TADA3,
CD59, SERINC3, PINK1, CIPC, DCAF6, FBP2, OAZ1, URI1, EEF1G, EEF1D, RPL6, RPL5, ACO2, KLHL40, RPL7, WDR45, JSRP1, ITM2B, KLF2, MRPS18A, MRPS18B, VPS52, RTBDN, EDF1, FIS1,
NOP53, DGCR6, TBC1D17, PTGIR, LAPTM4A, RACK1, GLRX5, CACNA2D1, TNXB, SNTA1, UBL7, FLNA, MT2A, PSMD8, PSMD4, PSMD7, PSMD2, COPS7A, RABGGTB, TUBB, HDAC2, POLD4, CEBPB, SYNM, UBE2L3,
TUBA8, ZC3H13, GRINA, B2M, FYCO1, TCEA3, IGFBP5, TXNIP, CLIC5, SBDS, PAGR1, BRD2, DMD, AKIRIN2, SRRM2, PKD1, PRKACG, PRKACA, SH3BGR, MFGE8, H3-3B, H3-3A, ALPK3, RAP1B, MYF6,
FNDC5, PALMD, ATP5F1A, CITED2, ENDOG, LMNA, MARCKS, TMEM109, CHMP2A, DUSP26, STYXL2, UBE2D3, APOD, FBXO32, ALAS1, MRPL40, MRPL46, DHPS, CCDC3, HP, ACADVL, MRPS24, DEK, NIPSNAP2, ATP5PF,
ATP5PO, ATP5F1E, CLPP, NHERF2, KRT10, CMTM1, NDUFA11, GNG5, SMARCE1, SMYD1, CLK1, SPATA33, ARHGAP45, B4GALT2, HSPB2, TAF7, HDLBP, ATP5IF1, TMEM51, PRPF8, CALML6, TMSB10, BABAM1, TRIM28, PPDPF,
BAG3, BAG6, UTP11, MYL12A, NAP1L1, CANX, TWF2, MAPK12, USO1, PTGDS, AK1, TBCB, TBCA, BCKDK, SKP1, USP22, ADIRF, HLA-C, SLC7A2, HLA-E, IPO7, NME2P1, JPH2, AP1S2, SF1,
ACTB, MT1A, MMP2, IRF2BP2, JUN, JUP, LTAP1, GSK3A, FGF17, ERAL1, TESK1, PKM, H3-4, ATP6V0B, ATP6V0C, ALDH2, EIF3C, EIF3D, EIF3G, BRI3, ARL6IP5, ANKRD1, ANKRD9, NDUFAF3, PRKAR1A,
SAR1B, LRRC39, MFN2, SVIL, UQCRH, BTF3, PSMA7, GUCD1, UBR3, CCNI, GSTP1, SDHA, TOMM7, HMGB1, EIF3H, EIF3L, EIF3A, EIF3B, EIF3E, EIF3F, DNAJB6, DNAJB5, NENF, PADI2, PPP1R3C,
PPP1R3B, PPP1R3A, CAST, ANXA6, SLC19A2, NXF1, PGM1, RPL35A, ANGPTL2, BANF1, NMRK2, RAB7A, HNRNPH3, HNRNPUL2, MYOZ3, HOXD11, LMCD1, POPDC3, LPL, KIF1C, ZFP36, SELENBP1, SLC25A23, PPDPFL, SNX15,
GPD1, NRGN, EIF4EBP2, EEF1B2, HAX1, SPARC, DBNDD2, CIRBP, DBI, FILIP1, AMPD1, PRDX6, PRDX3, PRDX1, ABRA, CD34, CD36, CSNK2B, CEBPD, IGFN1, MAF1, G6PC3, GPRC5B, RHOC, RHOB,
NPR3, HSPE1, DHRS7, NABP2, HRC, ECHS1, ENG, SET, MAST2, TLN1, RNASE1, ECPAS, SGCB, RPL31, IDH3B, IDH3G, GADD45GIP1, VEGFA, FLOT1, EMC6, ARID5B, ZNF768, NDUFB9, NDUFB8, NDUFB7,
NDUFB5, NDUFB4, ANKRD40, PHB1, ATRAID, KANSL1, RBM39, RBM38, TP53INP2, P4HB, CIZ1, TNFSF4, MYL6, MYL9, CHRNB1, MAP2K2, ATP5MC3, ATP5MC2, TCEAL4, CAND2, GRN, RETREG1, ATP1A2, GPT2, MLF2,
CFLAR, RAC1, VCP, TUBG1, DNAJA2, MRPL24, LGALS3, LGALS1, ZFAND5, CAP2, ZFP36L1, CORO6, IL6ST, PHPT1, HSP90B1, CYSTM1, CAMSAP2, LIMD2, CDK16, LOC646903, MRPS34, HJV, PRKAA2, SPEG, STOML2,
GET3, PLEKHM2, ROGDI, SLC44A2, COQ9, C1S, SMDT1, RNF5, HIPK3, NAPA, LARP1, SLC35B2, IGFBP6, TIMMDC1, RPS3A, TMEM143, ENSA, KIF23, NDUFV2, SGTA, NRDC, AURKAIP1, PDE4DIP, FAM89B, PLP2,
TRDN, MDM2, CD63, PKN1, ISCU, EHBP1L1, USP13, POLR3GL, RAB2A, RAB21, CD74, TNS1, TPM3, TPM1, FBXW5, ETFB, PER1, PNRC1, PNRC2, EIF4G2, EIF4G1, CACNB1, TACC2, ADRM1, CACNG1,
RPL38, RPL39, RPL34, RPL35, RPL30, GPI, BHLHE40, RPL23A, BSG, DNTTIP1, UBE2M, NDUFA7, COXFA4, NDUFA3, NDUFA1, NDUFA8, EIF5, SCAF8, TMEM63B, COA3, ALYREF, VAMP2, VAMP5, MYOM3, MYOM2,
MYOM1, FLII, ATN1, TNIP1, ATP1B1, RPL27A, ORAI1, FABP3, MED16, EIF5A, BCL7B, APEX1, ASB12, NNT, HEXIM1, LILRB5, AP3D1, NOL3, CLPTM1, VEZF1, NUDT4, MEF2C, MEF2D, EPHX1, RPLP2,
RPLP1, KTN1, HECTD1, ZNF106, ATP5MK, UCP3, NUP210L, HADHB, HADHA, RPS19BP1, ATPAF1, PSMC1, PSMC3, PHB2, LUC7L2, FRMD8, THRAP3, GSTM2, GSTM4, SQSTM1, CCDC69, WTAP, PACS2, RNF167, ZBTB47,
WDTC1, PPP1R1A, PPP1R10, RRAD, RNPS1, USF2, SLIRP, DDN, MTSS2, AKT2, DPEP1, MAP7D1, SMARCD3, PDLIM7, PDLIM1, SLC25A3, RTN4, RTN2, IER5, RAMAC, FILIP1L, NOXO1, RAB12, RAB1B, NAXE,
UGP2, ATG9A, SPMIP2, HOMER3, UQCRFS1, PRMT1, NANOS1, DDIT4L, MN1, MLXIP, JUNB, JUND, CD14, DDB1, DYRK1B, IMPA2, INPPL1, RPS15A, QARS, CUTA, CUTC, IFITM1, COQ10A, PTMAP7, CHRND,
KEAP1, SLC6A8, NEXN, NR1H2, SEPTIN7, SEPTIN1, EPN1, KDELR1, ST13, PLEC, PKDCC, ATP6V1F, CYB5R1, CD99, INHBB, SLC2A4RG, GOLGA4, PTMS, RAD23B, LDHA, LDHB, CFL2, CFL1, RNF10, COX4I1,
SIX1, UQCRC2, TMEM14B, ZMAT2, TUFM, SRF, SRL, SRM, TIMM17B, PIGT, MIR1-1HG, SAP18, PTOV1, AKAP1, RNF157, GUK1, ATP5MG, UCP2, HBA2, ZNF91, AHNAK, RPL36A, SZRD1, PPP1R15A, KLF10,
NDUFS1, NDUFS2, NDUFS3, NDUFS5, NDUFS7, NDUFS8, CLTB, PRKAG3, NFIL3, MTHFD1, FEZ2, ATP6AP1, COX7B, COX7C, UBAP2, KLHL31, GNAI2, ACHE, RPS13, RPS12, RPS17, RPS15, RPS14, RRAGA, MYO18A,
CRAT, RAB11B, MRFAP1, RDX, DHCR24, PARK7, VIM, AP2M1, AGL, MAF, COL1A1, ARF1, PRADC1, SCN4A, CLIP1, LYSMD1, SMARCA5, ANXA11, MRPL2, MRPL9, PTP4A1, PTP4A2, PA2G4, POLR2E, POLR2I,
POLR2J, FAM234A, UACA, ZIC3, CACNA1S, DEPTOR, MIR1244-1, SCYL1, CDK9, RPL14, RPL15, RPL11, RPL19, RABEP2, NSF, F8A2, UBXN6, ECI2, SYVN1, MYH13, PPP2R1A, NAA38, SF3A1, SSNA1, C12orf57,
A2M, HNRNPA2B1, PCBP2, HEBP2, TRIR, C19orf47, SPARCL1, MYOG, CCDC124, STK25, ATP5PB, GABARAPL3, PSME1, MTFR1L, GRHPR, GMPR, GSN, PABPC4, SERBP1, ALKBH5, MRPL37, MRPL34, SAA1, ELOB, BCKDHA,
MON1A, PPM1G, PPM1B, C3, CS, AP3B2, SPAG7, NFKBIA, PPP1CB, PPP1CA, SRP9, ZYX, NUCB1, VPS72, STARD7, DDX17, PACSIN3, COPE, PNPLA2, SFPQ, WBP11, SLC35A4, PMP22, HCFC1, POP7,
PRG4, ZNF358, ARL8A, DUSP13B, TUBA4A, FIBP, ATP6V1G2, LAMTOR1, STAC3, ANAPC11, RTL8C, LSM12, DYSF, TAF10, TAF15, NDUFV1, DYNLRB1, CCN1, ARAF, BHLHE41, CARM1, SMTNL1, SERPING1, LY6E, TSPAN7,
THBS4, DSTN, HSP90AA1, HSPA9, HNRNPDL, DMAC1, SRPK3, ASB5, DMAC2, TMSB4XP4, NUTF2, DLST, SLC25A6, SLC25A4, KIF5B, USP48, USP43, RPS7, RPS6, RPS3, VDAC3, VDAC2, VDAC1, RPS8, RPL28,
RPL24, RPL27, RPL26, RPL21, RPL23, RPL22, ACSL1, SMPX, COL3A1, MUSTN1, SLC2A4, CREBBP, SF3B5, ADD1, IK, NDUFB10, GOT1, TECR, DUSP7, DUSP3, SUMO3, ACTA2, PLN, SPCS2, BNC2,
LDB3, LDB1, LIN9, ATP5MC1, MYH8, VGLL2, ADPRHL1, STUB1, CAPN3, PRRC2A, FKBP5, FKBP8, GPX3, CAVIN4, YIPF3, EIF4H, EIF4B, RPL10A, USP2, BLCAP, STAT3, TMOD1, BTBD6, BTBD1, NFIC,
CAVIN1, NFIX

Gene list: skeletal muscle
A usually voluntary muscle made up of elongated, multinucleated, transversely striated muscle fibers, having principally bony attachments. (BRENDA Tissue and Enzyme Source Ontology, BTO_0001103)
